SNORD50B (Homo sapiens): relations recorded in curated interaction databases

SNORD50B interacts with ILF3 (BioGRID) [PMID 22751105].